# PHENYLEPHRINE

Organism: Homo sapiens
Source: Enrichr library DGIdb Drug Targets 2024
Set type: protein targets of a drug or compound
Resource: https://dgidb.org/

Genes (11):
NTRK1, ADRA1B, HSPA4, PIK3CG, FGF2, NOS1, ADRA1A, DRD1, BAX, ADRA1D, ITGAM
